microRNA set: striated muscle cell differentiation (GO:0051146)
Species: Rattus norvegicus
Database: miEAA, GO Annotations indirect mature

microRNAs (7):
- rno-let-7a-5p
- rno-miR-106b-5p
- rno-miR-24-3p
- rno-miR-29a-3p
- rno-miR-350
- rno-miR-93-5p
- rno-miR-9a-5p
